Compound: PFI-3
Species: Homo sapiens
Database: Probes & Drugs

Targets (8):
- OPRK1 (opioid receptor kappa 1): biochemical pActivity 4.89
- SMARCA4 (SWI/SNF related BAF chromatin remodeling complex subunit ATPase 4): binding agent, antagonist; biochemical pActivity 7.05; cellular pActivity 7.05
- ADRA1B (adrenoceptor alpha 1B): biochemical pActivity 5.44
- SMARCA2 (SWI/SNF related BAF chromatin remodeling complex subunit ATPase 2): antagonist; biochemical pActivity 7.08
- NR1I2 (nuclear receptor subfamily 1 group I member 2): biochemical pActivity 4.75
- HTR2B (5-hydroxytryptamine receptor 2B): biochemical pActivity 5.4
- ADRA1A (adrenoceptor alpha 1A): biochemical pActivity 6.36
- PBRM1 (polybromo 1): binding agent, antagonist; biochemical pActivity 7.32; cellular pActivity 7.32
